# Tayoun-Maawali syndrome

Organism: Xenopus laevis
Source: Alliance of Genome Resources disease annotations
Evidence codes: IEA electronic annotation

A syndrome characterized by growth restriction, neurodevelopmental delay, and craniofacial abnormalities that has material basis in homozygous mutation in the FBXO22 gene on chromosome 15q24.

Associated genes (1):
- fbxo22.L (F-box protein 22 L homeolog): implicated via orthology, IEA based on FBXO22 (Hsa)

Identifier: DOID:0070826
Synonyms: TYMAS
Parent terms: is a autosomal recessive disease; is a syndrome; is a Neurodevelopmental Disorders; is a Growth Disorders; is a Craniofacial Abnormalities
